# GOBP_STEM_CELL_FATE_COMMITMENT

Organism: Mus musculus
Source: MSigDB 2026.2.Mm, GO biological process

stem cell fate commitment

Members (7):
- Edn1 (endothelin 1)
- Ednra (endothelin receptor type A)
- Gsc (goosecoid homeobox)
- Sfrp1 (secreted frizzled-related protein 1)
- Sox17 (SRY (sex determining region Y)-box 17)
- Sox18 (SRY (sex determining region Y)-box 18)
- Sox9 (SRY (sex determining region Y)-box 9)

Exact source: GO:0048865
